Organism: Homo sapiens
Source: Harmonizome dataset DISEASES Text-mining Gene-Disease Association Evidence Scores
Set type: disease
Association: gene-disease associations from automated text-mining of biomedical literature
Measurement: association by text-mining

Genes (94):
LOXL1, PEX19, TBC1D21, CCDC167, FBN1, LYST, TMEM9, CNTNAP2, LOX, MGST1, STMN4, LTBP1, B3GAT1, CTNNBL1, FBLN2, EFEMP2, LTBP3, LTBP2, CLPTM1, MTHFD1, WDR36, MFAP2, EHD1, TIMP2, MYOC,
GCNT4, MTHFR, GGT2P, PHGDH, ELN, TGFB2, KLK15, OPTN, USE1, GCNT1, ALDH1A1, SEBOX, SDC3, TYRP1, PALM2AKAP2, TIMP1, CCN2, MMP2, MT-ATP8, GCNT2, LOXL2, PADI2, TGFB1, GGT1, SIX6,
VCAN, MMP1, OPA3, DSC2, MGAT4C, GPNMB, SZRD1, GSTT4, GSTT1, CLU, TIMP4, HPN, SLC18A3, SIX1, MMP9, APOE, SOD2, NID1, FRZB, EDN1, UBE2B, MTRR, LAMA3, CAT, IL31RA,
ADRA1D, FN1, GHRL, NFIC, NFIX, HPGDS, GSTM1, EEF2, CELA1, GLS, ALB, CELA3B, UBE2A, MMP3, CTSD, CD68, VEGFA, IL2, IL6

Gene list: phacogenic glaucoma
